Organism: Canis lupus familiaris
Source: Gene Ontology annotations
Aspect: molecular function
Evidence codes: IEA electronic annotation

Genes annotated directly (1):
- H6PD: enables, IEA

Further genes annotated to more specific terms (1):
DHDH

GO term: glucose 1-dehydrogenase [NAD(P)+] activity
Catalysis of the reaction: beta-D-glucose + NAD(P)+ = D-glucono-1,5-lactone + NAD(P)H.
Identifier: GO:0047936
Parent terms: is a glucose dehydrogenase activity; is a oxidoreductase activity, acting on the CH-OH group of donors, NAD or NADP as acceptor
Child terms with annotated genes: glucose 1-dehydrogenase (NADP+) activity (1)
